MCL
Caenorhabditis elegans, Alliance of Genome Resources curated wild-type expression

Pharyngeal neurons that synapse onto marginal cells

Identifier: WBbt:0004463
Parent terms: is a MC neuron

Genes expressed here (30):
- ceh-100 (Homeobox domain-containing protein): (L4 larva Ce, expression assay) PMID:32814896
- ceh-18 (Homeobox protein ceh-18;POU domain protein): (L4 larva Ce, in situ reporter) PMID:32814896
- ceh-19 (Homeobox protein ceh-19): (L4 larva Ce, in situ reporter) PMID:32814896; (Nematoda Life Stage, in situ reporter) PMID:23315936
- ceh-21 (Homeobox protein ceh-21): (L4 larva Ce, in situ reporter) PMID:32814896
- ceh-30 (Homeobox protein ceh-30): (L4 larva Ce, in situ reporter) PMID:32814896
- ceh-34 (Homeobox protein ceh-34): (L4 larva Ce, in situ reporter) PMID:32814896; (Nematoda Life Stage, in situ reporter) PMID:20713707
- ceh-38 (Homeobox protein ceh-38;One cut domain family member): (L4 larva Ce, in situ reporter) PMID:32814896
- ceh-39 (Homeobox protein ceh-39): (L4 larva Ce, in situ reporter) PMID:32814896
- ceh-41 (Homeobox domain-containing protein): (L4 larva Ce, in situ reporter) PMID:32814896
- ceh-44 (Homeobox protein cut-like ceh-44): (L4 larva Ce, expression assay) PMID:32814896
- ceh-48 (One cut domain family member): (L4 larva Ce, in situ reporter) PMID:32814896
- ceh-58 (Homeobox domain-containing protein): (L4 larva Ce, expression assay) PMID:32814896
- ceh-74 (Homeobox domain-containing protein): (L4 larva Ce, in situ reporter) PMID:32814896
- ceh-82 (Homeobox domain-containing protein): (L4 larva Ce, in situ reporter) PMID:32814896
- ceh-88 (Homeobox domain-containing protein): (L4 larva Ce, in situ reporter) PMID:32814896
- ceh-89 (Homeodomain-only protein): (L4 larva Ce, expression assay) PMID:32814896
- exc-7 (RRM domain-containing protein): (newly molted young adult hermaphrodite Ce, expression assay) PMID:32550450
- flp-2 (SPREPIRF-amide): (Nematoda Life Stage, in situ reporter) PMID:15236235; (Nematoda Life Stage, in situ reporter) PMID:23315936
- flp-21 (GLGPRPLRF-amide): (Nematoda Life Stage, in situ reporter) PMID:14555955; (Nematoda Life Stage, in situ reporter) PMID:15236235
- glr-8 (Ionotropic glutamate receptor L-glutamate and glycine-binding domain-containing protein): (Nematoda Life Stage, in situ reporter) PMID:11222641
- ins-10 (INSulin related): (Nematoda Life Stage, in situ reporter) PMID:24806678
- inx-3 (Innexin-3): (Nematoda Life Stage, in situ reporter) PMID:19621339
- inx-7 (Innexin;Innexin-7): (Nematoda Life Stage, in situ reporter) PMID:19621339
- lgc-38 (Gamma-aminobutyric acid receptor subunit beta): (Nematoda Life Stage, in situ reporter) PMID:27740909
- mpz-1 (PDZ domain-containing protein): (Nematoda Life Stage, in situ reporter) PMID:16890216
- rig-5 (Ig-like domain-containing protein): (Nematoda Life Stage, in situ reporter) PMID:19341471
- rig-6 (Contactin rig-6): (Nematoda Life Stage, in situ reporter) PMID:19341471
- tmc-1 (Transmembrane channel-like protein 1): (Nematoda Life Stage, in situ reporter) PMID:25695879
- tyra-2 (Tyramine receptor tyra-2): (Nematoda Life Stage, in situ reporter) PMID:15953361
- unc-17 (Vesicular acetylcholine transporter unc-17): (Nematoda Life Stage, in situ reporter) PMID:26705699; (Nematoda Life Stage, in situ reporter) PMID:24872529
